supramolecular fiber organization
Danio rerio, Gene Ontology annotations

A process that is carried out at the cellular level which results in the assembly, arrangement of constituent parts, or disassembly of a supramolecular fiber, a polymer consisting of an indefinite number of protein or protein complex subunits that have polymerised to form a fiber-shaped structure.

Identifier: GO:0097435
Parent terms: is a cellular component organization
Child terms with annotated genes: actin filament organization (141); microtubule depolymerization (6); myofibril assembly (66); myosin filament organization (5); cytoplasmic microtubule organization (19); intermediate filament organization (21); microtubule polymerization (12); elastic fiber assembly (12); fibronectin fibril organization (2); amyloid fibril formation (1)
Aspect: biological process
Evidence codes: IEA electronic annotation

Genes annotated directly (1):
- lmod2b (leiomodin 2 (cardiac) b): involved in, IEA

Further genes annotated to more specific terms (265):
myo18b, ttc17, vangl2, neb, gas2l1, ppp1r9alb, scin, mical1, mical2a, actr2b, sdc4, gas2b, mfap4.1, shtn1, rhocb, wasa, cep126, ckap5, klf1, krt18a.1, eppk1, setd3, pkp2, mical2b, prox1a,
eys, mcu, lcp1, tnnt3a, qkib, myo1ha, cep192, klhl41a, camsap3, fhod3b, agfg1a, katnb1, gsna, naca, baiap2l1b, kif2c, gne, ppp1r9ba, enah, ttc8, agfg1b, rflnb, tmsb, mybpha, stmn3,
ppp1r9a, orai1b, hspb9l, hook1, fmn1, myh7, fhod3a, spire2, dpysl3, klhl41b, coro1ca, msrb2, tango2, fmn2b, gas2l2, mfap4.10, fscn1b, dlg1b, pmela, spire1a, stmn2a, mical3a, aif1l, rhoaa, tnnt3b,
pacsin1b, pgm5, smyd1a, dlg1a, washc3, ache, qki2, mfap4.5, mical3b, si:dkey-197j19.6, zgc:136930, mylk3, mfap4.6, cnn1b, washc1, myo1g, si:dkey-222n6.2, nefla, actn2b, cd2ap, rhobtb2b, myo18aa, csrp3, evlb, zgc:66447,
mybpc2a, myom1a, elmo1, shroom4, bfsp2, ccdc88b, katna1, hs3st1l1, vimr1, tppp3, itgb5, arhgap25, fhdc2, myo5ab, ndel1a, desma, shroom2a, myom2a, cript, myo1d, xirp1, si:dkey-222f2.1, washc5, lmod2a, marcksl1b,
clasp2, shroom1, myo1ca, rhoac, brk1, nckap5l, fmn2a, myo6a, vaspb, limd2, ttn.1, septin15, scinlb, tagln, vcp, styxl2, coro2aa, popdc1, cnn2, plecb, elmo3, tcap, trpv4, tln1, camsap1b,
krt5, mfap4.13, nrap, diaph2, spire1b, srpk3, bcl2l16, jmy, syne2b, dnajb6b, baiap2l2b, fmnl3, loxl3b, vill, coro6, ndel1b, myo5b, inab, lrrc39, baiap2a, ccdc88c, samd14, krt4, flii, tpm3,
mfap4.11, myom1b, krt8, rhoab, rhoub, ccdc13, si:ch211-133l11.10, slain2, twf2b, tmsb2, marchf7, clip3, mef2ca, cmlc1, fhod1, rhoh, stmnd1, hook3, haus2, xirp2a, si:ch211-236d3.4, coro1cb, si:ch211-218o21.4, tacc1, lmod1a,
qkia, mybpc2b, lmod3, myo5c, smo, nefmb, rhoj, gfap, tpma, tnni2a.4, hip1rb, clip2, mzt1, fam171a1, mfap4.7, pls1, hip1, tubgcp3, wasla, baiap2l1a, myh9b, nefma, megf10, cryabb, mef2aa,
myh10, cisha, ppp2r3a, fut8a, gjd6, mfap4.8, ppp1r9ala, mfap4.12, unc45b, rhobtb1, myoz1b, marcksl1a, zgc:114123, mnmip1, cbfb, myot, tppp2, hook2, rhobtb4, cap2, catip, lima1b, neff2, mfap4.14, camsap2a,
spast, myo6b, evla, pls3, rhoga, mfap4.3, si:dkey-163f14.6, loxl3a, adprhl1, myo1f, actr2a, fscn2a, inaa, iqgap2, arhgef11
